GO term: detoxification of copper ion
Species: Saccharomyces cerevisiae S288C
Database: Gene Ontology annotations
Description: Any process that reduces or removes the toxicity of copper ion. These include transport of copper away from sensitive areas and to compartments or complexes whose purpose is sequestration of copper ion.
Identifier: GO:0010273
Parent terms: is a detoxification of inorganic compound; part of stress response to copper ion
Aspect: biological process
Evidence codes: IBA biological aspect of ancestor; IEA electronic annotation; IMP mutant phenotype

Genes annotated directly (3):
- CUP1-1 (metallothionein CUP1-1): involved in, IMP PMID:3536930; IEA
- PCA1 (cation-transporting P-type ATPase PCA1): involved in, IBA
- CUP1-2 (metallothionein CUP1-2): involved in, IMP PMID:3536930; IEA
